Organism: Homo sapiens
Source: Orphanet rare diseases and associated genes

Associated genes (1):
- OPHN1 (oligophrenin 1): disease-causing germline mutation(s), PMID:20528889

Disease: X-linked intellectual disability-cerebellar hypoplasia syndrome
X-linked intellectual deficit-cerebellar hypoplasia, also known as OPHN1 syndrome, is a rare syndromic form of cerebellar dysgenesis characterized by moderate to severe intellectual deficit and cerebellar abnormalities.
Identifier: ORPHA:137831
Parent terms: is a Syndrome with a cerebellar malformation as a major feature; is a Multiple congenital anomalies/dysmorphic syndrome-intellectual disability; is a Genetic syndrome with a cerebellar malformation as a major feature; is a Cerebral malformation with epilepsy; is a Genetic multiple congenital anomalies/dysmorphic syndrome-intellectual disability
